hsa04910 Insulin signaling pathway
Homo sapiens, miEAA, miRWalk Pathways mature

microRNAs (176):
hsa-let-7a-5p, hsa-let-7b-5p, hsa-let-7c-5p, hsa-let-7d-5p, hsa-let-7e-5p, hsa-let-7g-5p, hsa-let-7i-5p, hsa-miR-1-3p, hsa-miR-100-5p, hsa-miR-101-3p, hsa-miR-103a-3p, hsa-miR-106b-3p, hsa-miR-106b-5p, hsa-miR-107, hsa-miR-10a-5p, hsa-miR-10b-5p, hsa-miR-1180-3p, hsa-miR-122-5p, hsa-miR-1229-3p, hsa-miR-124-3p, hsa-miR-125a-5p, hsa-miR-125b-5p, hsa-miR-126-3p, hsa-miR-1260b, hsa-miR-1268a,
hsa-miR-128-3p, hsa-miR-129-1-3p, hsa-miR-1296-5p, hsa-miR-1303, hsa-miR-130b-3p, hsa-miR-130b-5p, hsa-miR-132-3p, hsa-miR-133a-3p, hsa-miR-138-5p, hsa-miR-140-3p, hsa-miR-141-3p, hsa-miR-143-3p, hsa-miR-144-3p, hsa-miR-145-5p, hsa-miR-146b-5p, hsa-miR-148a-3p, hsa-miR-148b-3p, hsa-miR-149-3p, hsa-miR-149-5p, hsa-miR-151a-3p, hsa-miR-152-3p, hsa-miR-153-3p, hsa-miR-155-5p, hsa-miR-15a-5p, hsa-miR-15b-3p,
hsa-miR-15b-5p, hsa-miR-16-5p, hsa-miR-17-5p, hsa-miR-181a-5p, hsa-miR-181b-5p, hsa-miR-181c-5p, hsa-miR-181d-5p, hsa-miR-182-3p, hsa-miR-182-5p, hsa-miR-183-5p, hsa-miR-184, hsa-miR-185-5p, hsa-miR-186-5p, hsa-miR-18a-3p, hsa-miR-18a-5p, hsa-miR-191-5p, hsa-miR-1914-5p, hsa-miR-192-5p, hsa-miR-193b-3p, hsa-miR-193b-5p, hsa-miR-194-5p, hsa-miR-196a-5p, hsa-miR-196b-5p, hsa-miR-197-3p, hsa-miR-199a-3p,
hsa-miR-199a-5p, hsa-miR-19a-3p, hsa-miR-19b-3p, hsa-miR-200a-3p, hsa-miR-200b-3p, hsa-miR-200c-3p, hsa-miR-203a-3p, hsa-miR-204-5p, hsa-miR-20a-5p, hsa-miR-21-5p, hsa-miR-210-3p, hsa-miR-2110, hsa-miR-214-3p, hsa-miR-215-5p, hsa-miR-217-5p, hsa-miR-218-5p, hsa-miR-22-3p, hsa-miR-221-3p, hsa-miR-222-3p, hsa-miR-223-3p, hsa-miR-23a-3p, hsa-miR-23b-3p, hsa-miR-24-3p, hsa-miR-25-3p, hsa-miR-26a-5p,
hsa-miR-26b-5p, hsa-miR-27a-3p, hsa-miR-27b-3p, hsa-miR-28-5p, hsa-miR-296-3p, hsa-miR-29a-3p, hsa-miR-29b-3p, hsa-miR-29c-3p, hsa-miR-302a-3p, hsa-miR-302b-3p, hsa-miR-302c-3p, hsa-miR-302d-3p, hsa-miR-30a-5p, hsa-miR-30b-5p, hsa-miR-30c-5p, hsa-miR-30e-5p, hsa-miR-32-5p, hsa-miR-320a-3p, hsa-miR-320b, hsa-miR-324-3p, hsa-miR-326, hsa-miR-330-5p, hsa-miR-331-3p, hsa-miR-335-5p, hsa-miR-339-5p,
hsa-miR-33a-5p, hsa-miR-346, hsa-miR-34a-5p, hsa-miR-362-3p, hsa-miR-365a-3p, hsa-miR-374b-5p, hsa-miR-375-3p, hsa-miR-376a-3p, hsa-miR-378a-3p, hsa-miR-378a-5p, hsa-miR-421, hsa-miR-423-3p, hsa-miR-423-5p, hsa-miR-424-5p, hsa-miR-425-3p, hsa-miR-425-5p, hsa-miR-429, hsa-miR-433-3p, hsa-miR-451a, hsa-miR-455-3p, hsa-miR-483-5p, hsa-miR-484, hsa-miR-497-5p, hsa-miR-505-3p, hsa-miR-505-5p,
hsa-miR-519d-3p, hsa-miR-590-3p, hsa-miR-598-3p, hsa-miR-615-3p, hsa-miR-622, hsa-miR-652-3p, hsa-miR-7-5p, hsa-miR-708-5p, hsa-miR-744-5p, hsa-miR-766-3p, hsa-miR-769-3p, hsa-miR-769-5p, hsa-miR-877-3p, hsa-miR-877-5p, hsa-miR-9-5p, hsa-miR-92a-1-5p, hsa-miR-92a-3p, hsa-miR-92b-3p, hsa-miR-93-3p, hsa-miR-93-5p, hsa-miR-940, hsa-miR-942-5p, hsa-miR-96-5p, hsa-miR-98-5p, hsa-miR-99a-5p,
hsa-miR-99b-5p
